regulation of cellular respiration
Homo sapiens, Harmonizome dataset GO Biological Process Annotations 2025

Any process that modulates the frequency, rate or extent of cellular respiration, the enzymatic release of energy from organic compounds. (Gene Ontology, GO_0043457)

Link: http://amigo.geneontology.org/amigo/term/GO:0043457
Set type: biological process
Association: gene-biological process associations from curated gene annotations
Measurement: association by literature curation

Genes (19):
- ACTN3 (actinin alpha 3)
- ARL2 (ARF like GTPase 2)
- CBFA2T3 (CBFA2/RUNX1 partner transcriptional co-repressor 3)
- IDE (insulin degrading enzyme)
- IFNAR1 (interferon alpha and beta receptor subunit 1)
- IFNG (interferon gamma)
- IFNLR1 (interferon lambda receptor 1)
- IL10RB (interleukin 10 receptor subunit beta)
- IL4 (interleukin 4)
- NANOS2 (nanos C2HC-type zinc finger 2)
- NOP53 (NOP53 ribosome biogenesis factor)
- OAS1 (2'-5'-oligoadenylate synthetase 1)
- PNPT1 (polyribonucleotide nucleotidyltransferase 1)
- PRDM16 (PR/SET domain 16)
- PRELID1 (PRELI domain containing 1)
- SHMT2 (serine hydroxymethyltransferase 2)
- SLC35A4 (solute carrier family 35 member A4)
- TRAP1 (TNF receptor associated protein 1)
- VCP (valosin containing protein)
